Organism: Homo sapiens
Source: CellMarker 2.0
Tissue: Undefined
Condition: Head And Neck Squamous Cell Carcinoma

Marker genes (3):
- CX3CR1 (C-X3-C motif chemokine receptor 1): experiment (PMID 33240276)
- Pery12: experiment (PMID 33240276)
- TMEM119 (transmembrane protein 119): experiment (PMID 33240276)

Cell type: Microglial cell, Undefined, Head And Neck Squamous Cell Carcinoma
Cell Ontology: CL:0000129
Papers: Microglia Diversity in Health and Multiple Sclerosis. Frontiers in immunology 2020 (PMID 33240276)
